Transcription factor: MEIS2 (Meis homeobox 2)
Species: Homo sapiens
Database: ChEA3 tissue library, circulatory
Content: genes co-expressed with the factor in samples of this tissue

Co-expressed genes (299):
LARGE1, ARHGAP5, PALM2AKAP2, PDE4DIP, IGSF9B, PLCXD3, COBL, CBLB, BMPR1AP1, ACTN2, LAMA2, GALNT17, CACNA1C, WI2-1896O14.1, UBR3, POPDC2, SLC25A27, KCNIP2, ZNF106, SRL, MYO18B, KLF9, HIPK3, APOBEC2, HSDL2,
CTNND2, SORBS1, CAMK2D, POPDC1, EGF, KCNQ1, CPEB4, DTNA, AC013461.1, DNM1P51, RYR2, RHOQ, HSPB7, STYXL2, ABCC5, SMPX, SOX10, MPPED2, TRPM7, RP11-108A14.2, NRAP, TNNT2, CSRP3, MYOT, NPY6RP,
PLCL1, CMYA5, AF121897.4, ESRRG, TNS1, SLC5A1, TRIM63, CSPG4P12, DES, LONRF2, CTNNA3, PKP2, CRYAB, SPTB, PCDH20, NEXN, AC024560.3, MCF2L, RBFOX1, PPP1R1A, MESTP1, CECR2, RP11-56H7.2, MYOZ2, AKAP13,
SLC41A1, ACSS3, TRIM55, QRFPR, CFL1P3, KLHL31, MB, GPR17, CCDC83, HP, UNC45B, AKAP6, CSPG4P11, ANK2, RP11-18B3.2, MYBPC3, NEBL, CRY2, ABRA, SLC25A4, CASQ2, OBSCN, TTN, TMOD1, FABP3,
MTURN, PRKAA2, NIBAN1, RAB21, MYH7, PIP5K1B, SLC8A1, ZNF782, CKMT2, DIRAS1, ATP2A2, MARK3, ACOT11, ALPK2, SYNM, MYPN, PLCL2, SORCS1, LPL, NDRG2, USP54, PDK4, PDE7A, GALNT16, WNK1,
PDE3A, ETFDH, ZNF154, RGSL1, CH17-472G23.4, PRDM16, SLMAP, PRDM5, KIF1A, CECR7, CHRNA2, TBX20, MLYCD, NMRK2, ANO5, CAPS2, MYOM3, PBX1, UBE2L2, PDZD2, DMD, PRKAR1A, RETREG1, DYNC2I1, JPH2,
DCUN1D2, BCL6, LRRC2, CLCP1, USP2, HRC, MTND1P21, ZNF615, TATDN2P1, TCAP, TRDN, LGI4, AC007618.3, JMY, RNF150, JPH1, AKAP19, ITGA9, ADAMTS5, MPP3, RGS6, GLP2R, KLHL24, PPARGC1A, CYP2J2,
ZNF441, PDLIM5, TACR1, KIDINS220, ARHGAP10, KCNT2, FHIP1A, PLN, ADCY5, AUH, RP11-415I12.2, KIF21A, MYL3, PCDH9, MYO18A, MYL2, ZNF44, HEMK2, FHOD3, PGM5, TRIM54, SYNPO2, NDUFB5P1, VPS13D, MITF,
PLEKHA7, GRID1, PGAM2, RP11-648L3.1, GPX3, C8orf34, GAS7, ARHGAP26, DPY19L2, CLIC5, PFKFB2, ADPRHL1, MAOB, FILIP1, DPY19L2P2, ZNF750, SNX13, RP11-482L11.1, TPTEP1, PPP1R12B, RP11-93M12.1, TRPM3, CHP2, SIK2, ADCY6,
CDK18, STOX2, RP11-317F20.2, RNF115, PPM1L, HMGB3P9, RP11-203L2.3, CCDC146, C14orf180, ACTC1, ZNF814, PPM1A, KCNJ8, DPY19L2P1, RP11-701H24.9, TECRL, HEYL, RP11-30P21.2, DLG2, BMPR1A, PLIN5, HIPK2, ASH1L, ZNF91, TLCD5,
SHPRH, GSTM2, GLP1R, VNN3P, TNNT3, DST, ABCA8, ERBB4, RBPMS2, RBPMS, C4BPB, RP11-453N18.1, ATP8A2P2, CDIN1, NFX1, LRRTM2, MICAL3, STRN, TLCD4, EPM2A, AOPEP, RP3-449O17.1, ZNF445, ZNF587B, GRIK3,
CYB5R5, SYT2, TNNC1, CCDC144BP, RP1-206D15.5, GPRASP1, SORBS2, MYH14, RBM24, TUBE1, ALDH6A1, ZNF160, CD180, DNHD1, KRT8P24, INPP4B, GABRA4, SLC2A11, ZC3H6, SLC4A3, RNF103, RP11-795J1.2, PCCA, CACNB2
